Relations of Homo sapiens JAK2 in MSigDB transcription factor motif sets, through Pathway Commons

JAK2 has its expression controlled by AR; JUN; MAZ; NRF1.